Gene list: abu-1
Species: Caenorhabditis elegans
Database: WormEnrichr library PPI Hubs BioGRID 2018
Set type: interaction partners of the named gene

Genes (10):
abu-14, abu-8, rps-10, daf-4, gip-1, mig-6, abu-15, pqn-2, pqn-71, abu-11
